# PMC2263127-pone.0001816.s002.xls-Terms With Genes Raf up-Title

Organism: Homo sapiens
Source: Enrichr library Rummagene signatures
Set type: gene sets mined from supplementary tables of open-access papers
Resource: https://rummagene.com/

Labelled up (592):
ARHGAP4 LAMP1 YME1L1 BPGM LAIR1 TBC1D2 KCNN4 AKAP13 SCAPER CDK2 GBP3 CABYR TFPI2 SERPINB1 RHOF TUBB2A MTMR2 DDX42 EFCAB14 PCLO ENPEP ALPI TRIM34 VPS26C SLC6A9
RAB6D IRF1 DONSON HERC6 SLC36A1 CLIP2 SCRN1 SERPINI1 GNE UPK3B FCHSD2 PXDC1 S100A11 OAS3 CDKN2C FKBP14 AP3B2 SOCS2 MTARC1 ARHGEF3 PCDH1 PPP2R2B STIL UBE2L6 COL16A1
NOX1 MUC3A IDH1 CD59 PPP1R12B DMWD TMOD2 APOL1 AAMDC HEG1 UBAP2 CDK2AP2 ILRUN CREBZF S100A8 GPR162 SLC16A4 ADD3 FSD1 ST3GAL4 ARHGEF2 PTTG1IP CAB39 NGB PARP12
SQOR GMNN FKBP2 ABCG2 PPARG PTTG3P TLE5 PGRMC1 CLDN1 PTTG2 HADH P3H2 TTC9 SRSF4 ZBTB38 ITGA6 DNAJB9 DNAJC1 BEST1 F12 EPHA2 CDR2 MYCL PCK2 STK3
S100A6 CACNB3 ATXN7 RHEB COL5A1 PRPS1 MAPRE2 OXCT1 ZNF600 DBNDD2 TNNT1 ANGPTL6 NUAK2 CBR3 GNAL GABBR2 MTMR11 SWAP70 PSME2 UBE4A LDLRAP1 HOMER3 NOTCH2 ACBD4 CTDSPL
KATNBL1 KIF20A FADS3 HINT1 OAS1 ALDH7A1 CENPA SEC22B CDC42EP3 STX2 APP CLDN4 ARL4A WWC1 PTGER4 FABP5P3 MVP ZNF726 CSGALNACT1 FHL2 ACSL1 RASL11B SLC23A2 HSPBAP1 RACGAP1
SLC31A2 ACTN1 AZIN1 MICAL2 OSBPL1A IQGAP1 MGST3 TUFT1 S100A9 UGP2 EFNA1 RSAD2 CDKN2D FYN LGALS1 LAMC1 STAM MNX1 CDC123 VPS11 RNF8 NTAN1 SIGLEC14 KHDRBS3 PTER
LDHB KIF24 PPL MAN1A1 SEPHS1 TAPBP LSS CADM1 ZC3HAV1 KLF6 ERAP1 CRIM1 PAK1 EPS8 HSD3B2 ZNF90 TSC22D1 RRM2 IL1RAP DNMBP GRB10 EIF2AK2 APOBEC3F ZNF732 NPEPL1
FLOT1 APOBEC3B APOBEC3D HBEGF LRP5 ABCA1 SGCE CTPS1 ANKRD28 CERK SMCO4 CHST5 FOXJ2 POLG FAM13A HOXA5 B2M CAPN1 STYXL1 SLC22A4 CYRIA MALT1 L1CAM SLC7A6 ZNF708
ZNF595 LIMA1 SLC1A3 PLEKHA6 GM2A CAVIN1 SCG2 ANKMY2 TRIM14 AP3S1 SIN3B SEC14L1 CNTNAP2 EGFR S100A10 SPRR3 HSPA14 MAFF RELB CIB1 FZD5 GCHFR ME1 FAF1 ANXA1
CDC23 ANXA4 RTN3 SFN ANP32E SLC9A1 TAP2 TRADD MSX2 ANGPTL4 PRKCH TAPBPL ALPG STBD1 PITPNA JRKL PRPH FABP5 MYCLP1 ACYP1 PTTG1 FRMD4A APH1B AAK1 ARHGAP32
ABCD3 UBE2A PLSCR1 CRTC3 PSMA1 GLRX PLAAT3 ERCC1 RPS6KA6 PRKD1 HSD3B1 GART KANK2 IL4R PXMP2 MCM10 PFKM DST PLPP3 FNDC3B HEXIM1 GPRC5B RNF144A RTN4 SLC2A6
SON TAP1 DCTD B4GALT4 SSPN PEA15 ZNF490 SAT1 RNF128 MBD2 ZNF718 KAT2B BHLHE41 RGS5 RBFOX2 TCP11L1 PER3 RGS2 VEGFA CHKA NQO1 LARP4B RNPEPL1 E2F4 UGT8
PEG10 ST6GALNAC2 GTF2B PIK3C2B TTLL7 PSMC3IP SQSTM1 CREB3L2 IFITM2 IGFBP3 CHST6 PLOD3 ALPP ATOX1 KIF5B EXO1 BST2 TBC1D8 BZW2 MED13 ZNF117 ABCD1 ATP1B3 TNFAIP8 EPAS1
TGFA HACD1 C1GALT1 INPP4A DHRS2 DHDDS GAREM1 IFIT1 RAP1GAP2 DCLRE1C ITGB1 PRMT2 UPF2 TRIT1 DSG2 SRPK1 PDIA5 FN1 ODC1 CRTAP DUT LSM4 ACOT11 GADD45A IFITM3
NAV2 MPZL2 PARVA AHNAK DECR1 RAD54L GRK6 KIF3C LRRFIP2 VGLL1 FMNL1 ATF3 NMI HTR1D EIF3K UPP1 BLNK GATA2 GBP2 NCOA1 ASAH1 ADM WLS RBMX2 IFIH1
KCTD12 ID3 PARP4 MUC3B SVIL ACOXL TBC1D2B CDK18 CTSH SUGP2 AGPAT2 PSMB10 SP100 CENPU FEZ2 ZNF728 NFE2L3 TRPV6 PPME1 PRKCSH SBF1 SPIDR PHYH CLIC4 ATP2B4
APOBEC3H LMNA CDS1 JAM2 SERPINB6 AP3S2 RASA1 HSDL2 ZNF493 APOL2 CD63 TNFAIP1 SMYD2 COPB1 CAPN2 JADE2 FBXW2 CORO2A BRF1 SPATS2L QPCT NFATC2IP ADGRB2 TCIM INPP5E
FAM3C FGF1 CTNNA1 PARP6 ARPC2 MPPE1 PKD2 TRAPPC4 MUTYH GALNT1 ZFP36 NR4A3 RRAS2 TRMU TMEM243 SLC22A6 RBMS1 OPTN RAB6A TNFRSF21 DIAPH1 DYSF NAGK TCF15 ENC1
TMEM80 DIAPH2 NUP42 BPHL LIMS1 SIGLEC5 LAIR2 IL10RB RIGI EHD1 TMEM131L HTATIP2 TLE2 ZNF248 PANK2 SSTR3 MBNL2 NGF NMNAT2 CCDC90B HPGD MPHOSPH8 ALAS1 PPP2R5C LIPA
RABGEF1 FGF18 PSME1 OPN3 IMPA2 NEDD4 IRF9 ELF4 ITGB4 FOXN3 HSD17B4 LEPR CSTB RIOX2 DECR2 DNAJB4 RAD23A SAFB CGA PMEL MBOAT7 ITGA3 TRNAU1AP MPRIP ABHD6
NPL ELL2 AK2 CCR1 PTPN4 CCND3 EHBP1L1 SYNE2 RHOBTB1 RAB6C AP1S2 CASP8 RAB27A CD44 TSPAN12 CRISPLD2 MORC4 H3-3A ARHGAP26 CIZ1 PEPD B3GNT3 MAP4K4 BCKDHB PCNA
SKAP2 NMU CAST GBP1 NFIC STK17B ACSL4 IFIT1B ISG15 RAVER2 H3-5 SAC3D1 CLCF1 ITGB5 CDC16 PHGDH GRAMD2B GNAI1 GLDC ECHDC3 CYB5R1 RSU1 PML DHRS1 MAN1C1
PSMB9 APOBEC3G CAPN6 COL4A3 PLCL2 RABIF PARD3 FHL1 MSRB2 FADS1 ZNF716 DDB2 WSB1 PYGL ANKRD6 FAM50A CAPRIN2

Study: PMC2263127
